Organism: Homo sapiens
Source: Harmonizome dataset HMDB Metabolites of Enzymes
Set type: metabolite
Association: protein-metabolite associations by manual literature curation
Measurement: association by literature curation

Genes (34):
- PLB1 (phospholipase B1)
- CES1 (carboxylesterase 1)
- LIPA (lipase A, lysosomal acid type)
- DGAT2 (diacylglycerol O-acyltransferase 2)
- CETP (cholesteryl ester transfer protein)
- P4HB (prolyl 4-hydroxylase subunit beta)
- PNLIPRP1 (pancreatic lipase related protein 1)
- DGAT1 (diacylglycerol O-acyltransferase 1)
- MTTP (microsomal triglyceride transfer protein)
- APOB (apolipoprotein B)
- SLC27A1 (solute carrier family 27 member 1)
- PNPLA4 (patatin like domain 4, phospholipase and triacylglycerol lipase)
- CD36 (CD36 molecule (CD36 blood group))
- MOGAT1 (monoacylglycerol O-acyltransferase 1)
- APOC3 (apolipoprotein C3)
- LIPE (lipase E, hormone sensitive type)
- APOA5 (apolipoprotein A5)
- PNLIPRP2 (pancreatic lipase related protein 2 (gene/pseudogene))
- APOA4 (apolipoprotein A4)
- LIPF (lipase F, gastric type)
- LIPG (lipase G, endothelial type)
- LPL (lipoprotein lipase)
- CPT2 (carnitine palmitoyltransferase 2)
- MGLL (monoglyceride lipase)
- APOA1 (apolipoprotein A1)
- PNLIP (pancreatic lipase)
- APOE (apolipoprotein E)
- CPT1B (carnitine palmitoyltransferase 1B)
- PNPLA3 (patatin like domain 3, 1-acylglycerol-3-phosphate O-acyltransferase)
- CEL (carboxyl ester lipase)
- MOGAT2 (monoacylglycerol O-acyltransferase 2)
- CPT1A (carnitine palmitoyltransferase 1A)
- LIPC (lipase C, hepatic type)
- MOGAT3 (monoacylglycerol O-acyltransferase 3)

Gene list: TG(18:0/18:3(9Z,12Z,15Z)/22:4(7Z,10Z,13Z,16Z))
Link: http://www.hmdb.ca/metabolites/HMDB45307
